# Actomyosin

Organism: Homo sapiens
Source: Enrichr library Jensen COMPARTMENTS
Set type: proteins located in a subcellular compartment
Resource: http://compartments.jensenlab.org/

Genes (55):
ABLIM1, ABLIM3, ACTA1, ACTC1, ACTN1, ACTN4, AMOT, CDC42BPA, CDC42BPB, CNN2, CORO1B, CYBA, DAAM1, DBN1, FBLIM1, FERMT2, FHL3, FLNB, FSCN1, HDAC4, ILK, KAT2B, LIMA1, LURAP1, MICALL2,
MST1R, MYH10, MYH14, MYH6, MYH7, MYH9, MYL9, MYLK, MYO18A, MYO5A, NEBL, NOX4, PDLIM2, PDLIM7, PGM5, PTK2, PXN, SEPTIN11, SEPTIN12, SEPTIN7, SEPTIN9, SHROOM4, SIPA1L3, SORBS1, STX1A,
TPM1, TPM3, TPM4, VANGL2, ZYX
